ESCO2 (Homo sapiens): relations recorded in curated interaction databases

ESCO2 interacts with ADD2 (BioGRID) [PMID 33961781]; ANAPC15 (BioGRID) [PMID 33961781]; CBX8 (IntAct/BioGRID) [PMID 21282530]; CDC45 (BioGRID) [PMID 30100344]; CHMP4C (BioGRID) [PMID 31586073]; CKAP2 (BioGRID) [PMID 33961781]; CUL4A (BioGRID) [PMID 30779731]; CUL4B (BioGRID) [PMID 30779731]; DCAF1 (BioGRID) [PMID 30100344]; DDB1 (BioGRID) [PMID 30779731]; EEF1A2 (BioGRID) [PMID 33961781]; EHMT2 (BioGRID) [PMID 18501190]; FXR1 (IntAct/BioGRID) [PMID 32296183]; GAGE2D (BioGRID) [PMID 33961781]; GAGE8 (BioGRID) [PMID 33961781]; GATA4 (BioGRID) [PMID 35182466]; GNL2 (BioGRID) [PMID 33961781]; GOLGA2 (IntAct/BioGRID) [PMID 32296183]; H1-10 (BioGRID) [PMID 30779731]; H2AC18 (BioGRID) [PMID 30779731]; H2AC19 (BioGRID) [PMID 30779731]; H2AJ (BioGRID) [PMID 33961781]; H2BC10 (IntAct/BioGRID) [PMID 25281560]; H2BC4 (IntAct/BioGRID) [PMID 25281560]; H2BC6 (IntAct/BioGRID) [PMID 25281560].
ESCO2 interacts with H2BC7 (IntAct/BioGRID) [PMID 25281560]; H2BC8 (IntAct/BioGRID) [PMID 25281560]; H3C1 (BioGRID) [PMID 30779731]; H3C10 (BioGRID) [PMID 30779731]; H3C11 (BioGRID) [PMID 30779731]; H3C12 (BioGRID) [PMID 30779731]; H3C2 (BioGRID) [PMID 30779731]; H3C3 (BioGRID) [PMID 30779731]; H3C4 (BioGRID) [PMID 30779731]; H3C6 (BioGRID) [PMID 30779731]; H3C7 (BioGRID) [PMID 30779731]; H3C8 (BioGRID) [PMID 30779731]; HDAC1 (BioGRID) [PMID 18501190]; HDAC2 (BioGRID) [PMID 18501190]; HDAC4 (BioGRID) [PMID 18501190]; HP1BP3 (BioGRID) [PMID 30779731]; IKBIP (BioGRID) [PMID 33961781]; KDM1A (BioGRID) [PMID 18501190]; KIF14 (BioGRID) [PMID 31586073]; KIF20A (BioGRID) [PMID 31586073]; MACROH2A1 (BioGRID) [PMID 30779731]; MACROH2A2 (BioGRID) [PMID 30779731]; MATR3 (IntAct/BioGRID) [PMID 26496610]; MCM10 (BioGRID) [PMID 30100344]; MCM2 (BioGRID) [PMID 30100344].
ESCO2 interacts with MCM3 (BioGRID) [PMID 30100344]; MCM4 (BioGRID) [PMID 30100344]; MCM5 (BioGRID) [PMID 30100344]; MCM6 (BioGRID) [PMID 30100344]; MCM7 (BioGRID) [PMID 30100344]; MMS22L (BioGRID) [PMID 30779731]; MOV10 (BioGRID) [PMID 22658674]; NCAPD3 (IntAct/BioGRID) [PMID 26496610]; NDC80 (BioGRID) [PMID 33961781]; NXF1 (BioGRID) [PMID 22658674]; PCNA (BioGRID) [PMID 30779731]; PHF21A (BioGRID) [PMID 18501190]; PICK1 (IntAct/BioGRID) [PMID 32296183]; PLEKHA4 (BioGRID) [PMID 31091453]; PRC1 (BioGRID) [PMID 31586073]; PSENEN (BioGRID) [PMID 33961781]; RABEP1 (IntAct/BioGRID) [PMID 32296183]; RAF1 (BioGRID) [PMID 36244648]; RBBP7 (BioGRID) [PMID 30779731]; RCOR1 (BioGRID) [PMID 18501190, 20331966]; RPGRIP1L (IntAct/BioGRID) [PMID 26638075]; S100A4 (IntAct/BioGRID) [PMID 26496610]; SETDB1 (BioGRID) [PMID 18501190]; SLC31A1 (BioGRID) [PMID 33961781]; SMC3 (BioGRID) [PMID 30779731].
ESCO2 interacts with SUV39H1 (BioGRID) [PMID 18501190]; UQCR11 (BioGRID) [PMID 33961781]; USF1 (IntAct/BioGRID) [PMID 26496610]; YEATS4 (IntAct/BioGRID) [PMID 26496610]; ZNF677 (BioGRID) [PMID 33961781]; ZRANB1 (BioGRID) [PMID 35944360].